Organism: Homo sapiens
Source: MSigDB 2026.2.Hs, Human Phenotype Ontology

Members (11):
AHCY, FOCAD, LIPA, MPV17, PCK1, PCYT1A, PIGA, PSKH1, SLC37A4, STAT3, UGGT1

Gene set: HP_ABNORMAL_LIVER_SONOGRAPHY
Abnormal liver sonography. An abnormal appearance of the liver or any of its components on sonography (ultrasound). []
Exact source: HP:0031140
